Organism: Homo sapiens
Source: Enrichr library Reactome 2022
Set type: genes taking part in a curated pathway
Resource: https://reactome.org/download-data

Genes (74):
ACTN2 ADCY1 ADCY8 APBA1 ARHGEF7 CALM1 CAMK1 CAMK2A CAMK2B CAMK2D CAMK2G CAMK4 CAMKK1 CAMKK2 CASK CREB1 DLG1 ERBB4 GIT1 GPRIN1 GRIA1 GRIA2 GRIA3 GRIA4 GRIN2A
GRIN2B GRIN2C GRIN2D GRIN3A GRIN3B HRAS KIF17 KPNA2 LIN7A LIN7B LIN7C LLGL1 LRRC7 MAPK1 MAPK3 MAPT MPP2 MPP3 NBEA NEFL NRAS NRG1 NRGN PDPK1 PPM1E
PPM1F PRKAA1 PRKAA2 PRKAB1 PRKAB2 PRKACB PRKACG PRKAG1 PRKAG2 PRKAG3 PRKAR1A PRKAR1B PRKAR2A PRKAR2B PRKCA PRKX RASGRF1 RASGRF2 RNASE1 RPS6KA1 RPS6KA2 RPS6KA3 RPS6KA6 SRC

Gene list: Activation Of NMDA Receptors And Postsynaptic Events R-HSA-442755
